Organism: Schizosaccharomyces pombe
Source: Gene Ontology annotations
Aspect: cellular component
Evidence codes: IDA direct assay

Genes annotated directly (2):
- spn4 (septin Spn4): is active in, IDA PMID:12654901
- mid2 (septin ring organizing protein): is active in, IDA PMID:12654901

GO term: split septin rings
A pair of rings that flank the site of cell division, formed by splitting of the septin ring (or collar) prior to cytokinesis; this double ring structure is thought to trap proteins needed for cytokinesis or the formation of the new membrane or cell wall between the two septin rings. Split septin rings are known to occur in budding yeast cells and probably occur in other cell types as well.
Identifier: GO:0032176
Parent terms: is a septin cytoskeleton; part of cytoskeleton
